# THAP3 (THAP domain containing 3)

Organism: Homo sapiens
Source: ChEA3 tissue library, muscle
Content: genes co-expressed with the factor in samples of this tissue

Co-expressed genes (300):
GFER, ZNF593, MRPS2, OGFOD2, CCNQ, THTPA, EEF1D, STUB1, SERGEF, MRPL46, C6orf47, NEURL4, E2F4, POLDIP2, ZNF205, OVCA2, MANEAL, AP003419.11, RP11-108M9.5, ABHD16A, TMEM265, GPS2, TSSK1A, GPR146, WFIKKN2,
PRPF31, EIF2B2, RNF126, MISFA, KCNE2, AP000347.4, RP11-96L14.7, NRN1L, PLA2G15, FKBP4, ATG101, OR8T1P, KDM8, SULT1A3, NUPR2, RNF166, NOL12, ARL6IP4, ACOT6, MBLAC1, RP11-81A22.5, TEN1, ZNF174, PTCHD3P1, AC131097.4,
MYG1, RP11-505K9.4, PINK1, NUDT14, INCA1, RAB1B, C14orf93, ZDHHC4, TMEM61, VPS11, SULT1A4, AK1, SRA1, RP11-204M4.2, RP11-702H23.2, SFTA2, ALX3, AC010547.9, CALHM6, ACR, MT1X, SMIM2, PAIP2, RP11-795F19.5, LIAT1,
NCBP2L, RP11-322E11.6, RP11-434D12.1, RCC1L, TDH, SYNJ2BP-COX16, RP11-195F19.5, AP002884.2, AGAP10P, RP11-536C10.20, GS1-259H13.13, RP11-50E11.2, RP11-213G2.1, CWC15, NKX6-2, HSFY2, WDR24, RP11-262H14.11, PPP1R2, GPN1, RP11-1221G12.2, RNF2P1, RP11-73B2.6, DEFB131A, FAM187B2P,
SPDYE18, PGBD4P3, GLUD1P6, MUC22, TGFBR3L, EEF2KMT, C11orf97, CPLX3, SIGLEC22P, KRTAP5-2, RP11-131M6.1, RP3-465N24.5, RP4-614O4.11, PPP1R2P1, RP5-937E21.8, NME2P1, RP11-1223D19.2, RP11-343C2.9, UOX, RP11-343C2.7, CEACAM20, REG3A, CDIPTOSP, RNASE7, GS1-600G8.4,
HLA-DRB6, LMAN1L, AC025263.3, RP11-104G3.2, RP5-1061H20.3, CTD-2285G11.1, RP11-322N21.2, FAM25BP, MIPEPP3, RP11-15B24.3, IGHE, TMEM247, RNASE2, FAM25A, ENPP7P3, C1QTNF9B, GIMD1, AC144568.4, RP11-475I24.9, RP11-746M1.8, RP11-369J21.13, C16orf46, RP11-382B18.5, ANTXRL, CELF6,
SRD5A2, PPP1R35, OR7E101P, GCSHP3, SIGLEC6, AC090958.5, OR5H5P, C3orf85, TRGV3, ANTXRLP1, SMIM26, RP11-763B22.3, RP11-586K12.13, RP11-433C9.3, CLEC20A, SAA2-SAA4, PSPC1P1, MS4A15, RPSAP41, C20orf204, WHR1B, CYP4F2, OOSP1, RP11-402G3.5, AC005779.2,
OR6E1P, TRDC, PFN1P3, IFITM4P, IMP3, XX-FW81066F1.2, CYP4F25P, AC005255.5, AC004381.8, CYP4A26P, UCHL3, AC243587.1, HMGN2P5, MRPL35P3, TCL1B, RP11-346J10.2, SULT1A2, TEX12, XXBAC-BPG181B23.6, RP11-529I21.2, RNF186, TIRAP, SPTLC1P1, DEFB109D, XXBAC-BPG32J3.20,
ZFP92, PPP1R2P6, PIK3R6, EEF1DP2, RP11-403I13.4, CTD-2547E10.6, CAPN3, AC018804.6, PPP1R2P2, GJB4, RNY4P13, HNRNPCP2, TRGV4, RP11-106M3.2, MAGEB17, ANKRD62P1, IMPA1P1, TRIM26BP, KIZ, RP11-77K12.5, HSD3B1, CTD-2313N18.7, HCG22, PDZK1P1, RP11-403P17.5,
TMEM102, SLC25A1P5, AC027682.1, ATXN3L, CTC-479C5.6, SLX1B, AC003958.1, KRT41P, SMURF2P1, DEFB109B, RP11-69H7.2, LILRA3, ULK4P2, RP11-113K21.3, CFAP99, AC007389.1, RP11-536P16.4, RP11-248C1.3, PHKG2, RAB40AL, BP-2171C21.2, CSPG4P5, RP13-644M16.4, CHST4, PARP4P3,
RP11-848G14.2, RP11-508N22.9, ESRRAP2, AL365273.1, RP11-123K3.4, RP11-613H2.1, NUDT7, PRSS2, ATE1OSP, RP11-119F19.4, RP11-474N8.9, SNX18P26, ZBTB45P1, RP11-55J15.2, SLX1A, GRAMD4P2, RP11-335G20.7, RP11-141C7.5, HLA-J, RP11-464D20.2, RAB44, ASCL5, RPS21P4, RP11-1223D19.1, OR4A40P,
PPP2R2D, AGAP7P, RP11-553K23.2, NINJ2, CCL27, NUP210P3, RP11-844P9.2, RP11-697N18.3, TRGV2, GLUD1P3, AGAP13P, GOLGA8M, RP11-27I1.4, RP11-440I14.4, LINC02881, CTD-2666L21.1, YPEL3, LA16C-306E5.2, HCG27, OR5BT1P, CSPG4P3Y, CSPG4P4Y, RP11-10K17.3, ZBTB45, GRIFIN
